Organism: Homo sapiens
Source: LncTarD

Negatively regulated targets (2):
- MIR211 (microRNA 211): Osteosarcoma, sponge, cell growth(-); PMID 23558749
- HK2 (hexokinase 2): Laryngeal squamous cell carcinoma, tumor growth(+); PMID 31555348

Regulator (lncRNA or gene): loc285194 (tumor suppressor candidate 7)
